metal resistance: decreased (caesium(1+))
Saccharomyces cerevisiae S288C, Saccharomyces Genome Database phenotype annotations

Parent terms: is a metal resistance: decreased

Genes whose perturbation gives this phenotype (1):
- ENA1 (Na(+)/Li(+)-exporting P-type ATPase ENA1): null, classical genetics PMID:16879429
